Organism: Homo sapiens
Source: miEAA, GO Annotations indirect mature

microRNAs (178):
hsa-let-7b-5p, hsa-miR-106b-5p, hsa-miR-10a-5p, hsa-miR-1234-3p, hsa-miR-125a-3p, hsa-miR-125b-5p, hsa-miR-1272, hsa-miR-1273h-5p, hsa-miR-1277-5p, hsa-miR-129-5p, hsa-miR-130b-5p, hsa-miR-1322, hsa-miR-140-5p, hsa-miR-1468-5p, hsa-miR-149-3p, hsa-miR-150-5p, hsa-miR-1827, hsa-miR-186-3p, hsa-miR-190a-3p, hsa-miR-1910-3p, hsa-miR-1911-3p, hsa-miR-192-5p, hsa-miR-193b-3p, hsa-miR-19a-5p, hsa-miR-19b-1-5p,
hsa-miR-19b-2-5p, hsa-miR-2052, hsa-miR-2113, hsa-miR-216b-3p, hsa-miR-218-5p, hsa-miR-223-5p, hsa-miR-2467-3p, hsa-miR-26b-5p, hsa-miR-297, hsa-miR-3064-3p, hsa-miR-30a-3p, hsa-miR-30a-5p, hsa-miR-30b-3p, hsa-miR-30b-5p, hsa-miR-30c-5p, hsa-miR-30d-3p, hsa-miR-30d-5p, hsa-miR-30e-3p, hsa-miR-30e-5p, hsa-miR-3127-3p, hsa-miR-3130-3p, hsa-miR-3135b, hsa-miR-3174, hsa-miR-320e, hsa-miR-335-5p,
hsa-miR-342-3p, hsa-miR-342-5p, hsa-miR-3612, hsa-miR-3616-5p, hsa-miR-3652, hsa-miR-3655, hsa-miR-3662, hsa-miR-3663-5p, hsa-miR-3680-3p, hsa-miR-3689a-3p, hsa-miR-3689b-3p, hsa-miR-3689c, hsa-miR-371a-5p, hsa-miR-371b-5p, hsa-miR-372-5p, hsa-miR-373-5p, hsa-miR-374b-3p, hsa-miR-377-3p, hsa-miR-377-5p, hsa-miR-378a-5p, hsa-miR-379-3p, hsa-miR-380-3p, hsa-miR-3909, hsa-miR-3934-5p, hsa-miR-3973,
hsa-miR-411-3p, hsa-miR-4257, hsa-miR-4297, hsa-miR-4430, hsa-miR-4433a-3p, hsa-miR-448, hsa-miR-4485-5p, hsa-miR-4495, hsa-miR-450b-5p, hsa-miR-4524a-5p, hsa-miR-4524b-5p, hsa-miR-455-3p, hsa-miR-4635, hsa-miR-4666a-5p, hsa-miR-4695-5p, hsa-miR-4711-3p, hsa-miR-4715-3p, hsa-miR-4716-5p, hsa-miR-4721, hsa-miR-4728-5p, hsa-miR-4760-3p, hsa-miR-4762-5p, hsa-miR-4763-5p, hsa-miR-4789-3p, hsa-miR-4789-5p,
hsa-miR-484, hsa-miR-5001-3p, hsa-miR-5010-3p, hsa-miR-5011-5p, hsa-miR-507, hsa-miR-5088-5p, hsa-miR-511-3p, hsa-miR-520d-5p, hsa-miR-520g-3p, hsa-miR-520h, hsa-miR-524-5p, hsa-miR-548ao-5p, hsa-miR-548ax, hsa-miR-557, hsa-miR-5580-3p, hsa-miR-5581-5p, hsa-miR-5585-5p, hsa-miR-5590-5p, hsa-miR-567, hsa-miR-5680, hsa-miR-573, hsa-miR-574-5p, hsa-miR-577, hsa-miR-586, hsa-miR-603,
hsa-miR-607, hsa-miR-6086, hsa-miR-6131, hsa-miR-616-5p, hsa-miR-633, hsa-miR-6499-3p, hsa-miR-650, hsa-miR-6507-3p, hsa-miR-6511a-5p, hsa-miR-6512-3p, hsa-miR-6516-5p, hsa-miR-665, hsa-miR-6720-5p, hsa-miR-6736-3p, hsa-miR-6747-3p, hsa-miR-6756-3p, hsa-miR-6778-3p, hsa-miR-6779-5p, hsa-miR-6780a-5p, hsa-miR-6785-5p, hsa-miR-6790-3p, hsa-miR-6799-5p, hsa-miR-6808-3p, hsa-miR-6817-3p, hsa-miR-6821-3p,
hsa-miR-6823-5p, hsa-miR-6826-3p, hsa-miR-6831-3p, hsa-miR-6832-5p, hsa-miR-6840-3p, hsa-miR-6843-3p, hsa-miR-6848-3p, hsa-miR-6849-3p, hsa-miR-6852-3p, hsa-miR-6867-5p, hsa-miR-6869-5p, hsa-miR-6873-3p, hsa-miR-6880-3p, hsa-miR-6883-5p, hsa-miR-6884-3p, hsa-miR-6894-3p, hsa-miR-7106-5p, hsa-miR-7107-5p, hsa-miR-7110-3p, hsa-miR-7153-3p, hsa-miR-718, hsa-miR-758-3p, hsa-miR-764, hsa-miR-766-3p, hsa-miR-7854-3p,
hsa-miR-8485, hsa-miR-95-5p, hsa-miR-98-5p

microRNA set: cobalamin metabolic process (GO:0009235)
